Organism: Drosophila melanogaster
Source: Alliance of Genome Resources curated wild-type expression

Genes expressed here (1):
- SerT (Serotonin transporter): (third instar larval stage, RNA in situ) PMID:21314480; (third instar larval stage, immunohistochemistry) PMID:21314480

Structure: larval serotonergic T3 neuron
Larval serotonergic thoracic neuron whose cell body is located close to the ventral midline in the third thoracic segment.
Identifier: FBbt:00110963
Synonyms: larval serotonergic T3-1 and T3-2
Parent terms: is a larval serotonergic thoracic neuron; is a serotonergic T3 neuron
